autosomal recessive nonsyndromic deafness
Mus musculus, Alliance of Genome Resources disease annotations

A nonsyndromic deafness characterized by an autosomal recessive inheritance mode.

Identifier: DOID:0050565
Synonyms: autosomal recessive deafness; AUTOSOMAL RECESSIVE NON-SYNDROMIC SENSORINEURAL DEAFNESS TYPE DFNB; NON-SYNDROMIC AUTOSOMAL RECESSIVE HEARING LOSS
Parent terms: is a nonsyndromic deafness; is a autosomal recessive disease; is a sensorineural hearing loss
Child terms with annotated genes: autosomal recessive nonsyndromic deafness 125 (1); autosomal recessive nonsyndromic deafness 122 (1); autosomal recessive nonsyndromic deafness 123 (1); autosomal recessive nonsyndromic deafness 117 (1); autosomal recessive nonsyndromic deafness 119 (1); autosomal recessive nonsyndromic deafness 120 (1); autosomal recessive nonsyndromic deafness 121 (1); autosomal recessive nonsyndromic deafness 124 (1); autosomal recessive nonsyndromic deafness 106 (1); autosomal recessive nonsyndromic deafness 107 (1); autosomal recessive nonsyndromic deafness 108 (1); autosomal recessive nonsyndromic deafness 101 (1); autosomal recessive nonsyndromic deafness 102 (1); autosomal recessive nonsyndromic deafness 103 (1); autosomal recessive nonsyndromic deafness 104 (1); autosomal recessive nonsyndromic deafness 12 (1); autosomal recessive nonsyndromic deafness 15 (1); autosomal recessive nonsyndromic deafness 16 (1); autosomal recessive nonsyndromic deafness 18A (1); autosomal recessive nonsyndromic deafness 18B (1); autosomal recessive nonsyndromic deafness 1A (3); autosomal recessive nonsyndromic deafness 1B (1); autosomal recessive nonsyndromic deafness 2 (1); autosomal recessive nonsyndromic deafness 21 (1); autosomal recessive nonsyndromic deafness 22 (1); autosomal recessive nonsyndromic deafness 23 (1); autosomal recessive nonsyndromic deafness 24 (1); autosomal recessive nonsyndromic deafness 25 (1); autosomal recessive nonsyndromic deafness 26 (1); autosomal recessive nonsyndromic deafness 28 (1); autosomal recessive nonsyndromic deafness 29 (1); autosomal recessive nonsyndromic deafness 3 (1); autosomal recessive nonsyndromic deafness 30 (1); autosomal recessive nonsyndromic deafness 31 (1); autosomal recessive nonsyndromic deafness 32 (2); autosomal recessive nonsyndromic deafness 35 (1); autosomal recessive nonsyndromic deafness 36 (2); autosomal recessive nonsyndromic deafness 37 (1); autosomal recessive nonsyndromic deafness 39 (1); autosomal recessive nonsyndromic deafness 4 (3); autosomal recessive nonsyndromic deafness 42 (1); autosomal recessive nonsyndromic deafness 44 (1); autosomal recessive nonsyndromic deafness 48 (1); autosomal recessive nonsyndromic deafness 49 (1); autosomal recessive nonsyndromic deafness 53 (1); autosomal recessive nonsyndromic deafness 59 (1); autosomal recessive nonsyndromic deafness 6 (1); autosomal recessive nonsyndromic deafness 61 (1); autosomal recessive nonsyndromic deafness 63 (2); autosomal recessive nonsyndromic deafness 66 (1); autosomal recessive nonsyndromic deafness 67 (3); autosomal recessive nonsyndromic deafness 68 (1); autosomal recessive nonsyndromic deafness 7 (1); autosomal recessive nonsyndromic deafness 70 (1); autosomal recessive nonsyndromic deafness 74 (1); autosomal recessive nonsyndromic deafness 76 (1); autosomal recessive nonsyndromic deafness 77 (1); autosomal recessive nonsyndromic deafness 79 (1); autosomal recessive nonsyndromic deafness 8 (1); autosomal recessive nonsyndromic deafness 84A (1)
Evidence codes: IEA electronic annotation; TAS traceable author statement

Associated genes (3):
- Cdh23 (cadherin related 23 (otocadherin)): implicated via orthology, IEA based on CDH23 (Hsa)
- Atp6v1b1 (ATPase, H+ transporting, lysosomal V1 subunit B1): implicated, TAS (Atp6v1b1<vtx>) PMID:28934385
- Clrn2 (clarin 2): implicated via orthology, IEA based on clrn2 (Dre)

Further genes annotated to more specific terms (92):
- Tecta (tectorin alpha)
- Myo7a (myosin VIIA)
- Ush1c (USH1 protein network component harmonin)
- Esrrb (estrogen related receptor, beta)
- Grap (GRB2-related adaptor protein)
- Lhfpl3 (lipoma HMGIC fusion partner-like 3)
- Coch (cochlin)
- Pdzd7 (PDZ domain containing 7)
- Gipc3 (GIPC PDZ domain containing family, member 3)
- Dcdc2a (doublecortin domain containing 2a)
- Serpinb6c (serine (or cysteine) peptidase inhibitor, clade B, member 6c)
- Grxcr1 (glutaredoxin, cysteine rich 1)
- Pcdh15 (protocadherin 15)
- Slc26a5 (solute carrier family 26, member 5)
- Serpinb6a (serine (or cysteine) peptidase inhibitor, clade B, member 6a)
- Ror1 (receptor tyrosine kinase-like orphan receptor 1)
- Gas2 (growth arrest specific 2)
- Clic5 (chloride intracellular channel 5)
- Mpzl2 (myelin protein zero-like 2)
- Tmem132e (transmembrane protein 132E)
- Rdx (radixin)
- Cldn9 (claudin 9)
- Myo6 (myosin VI)
- Gjb3 (gap junction protein, beta 3)
- Slc26a4 (solute carrier family 26, member 4)
- Tprn (taperin)
- Spns2 (SPNS lysolipid transporter 2, sphingosine-1-phosphate)
- Triobp (TRIO and F-actin binding protein)
- Pjvk (pejvakin)
- Tmie (transmembrane inner ear)
- Myo15a (myosin XVA)
- Eps8l2 (EPS8-like 2)
- Tmprss3 (transmembrane protease, serine 3)
- Kcnj10 (potassium inwardly-rectifying channel, subfamily J, member 10)
- Otog (otogelin)
- S1pr2 (sphingosine-1-phosphate receptor 2)
- Gpr156 (G protein-coupled receptor 156)
- Lrrc51 (leucine rich repeat containing 51)
- Tbc1d24 (TBC1 domain family, member 24)
- Lhfpl4 (lipoma HMGIC fusion partner-like protein 4)
- Ripor2 (RHO family interacting cell polarization regulator 2)
- Minar2 (membrane integral NOTCH2 associated receptor 2)
- Serpinb6d (serine (or cysteine) peptidase inhibitor, clade B, member 6d)
- Espn (espin)
- Lhfpl5 (lipoma HMGIC fusion partner-like 5)
- Tmtc4 (transmembrane and tetratricopeptide repeat containing 4)
- Cdc14a (CDC14 cell division cycle 14A)
- Afg2b (AFG2 AAA ATPase homolog B)
- Adcy1 (adenylate cyclase 1)
- Foxi1 (forkhead box I1)
- Col11a2 (collagen, type XI, alpha 2)
- Hgf (hepatocyte growth factor)
- Otogl (otogelin-like)
- Espnl (espin-like)
- Cib2 (calcium and integrin binding family member 2)
- Ptprq (protein tyrosine phosphatase receptor type Q)
- Bdp1 (B double prime 1, subunit of RNA polymerase III transcription initiation factor IIIB)
- Cabp2 (calcium binding protein 2)
- Marveld2 (MARVEL (membrane-associating) domain containing 2)
- Grb2 (growth factor receptor bound protein 2)
- Myo3a (myosin IIIA)
- Met (met proto-oncogene, receptor tyrosine kinase)
- Stx4a (syntaxin 4A (placental))
- Cldn14 (claudin 14)
- Tomt (transmembrane O-methyltransferase)
- Wbp2 (WW domain binding protein 2)
- Msrb3 (methionine sulfoxide reductase B3)
- Gab1 (growth factor receptor bound protein 2-associated protein 1)
- Eps8 (EGFR pathway substrate 8)
- Ildr1 (immunoglobulin-like domain containing receptor 1)
- Loxhd1 (lipoxygenase homology domains 1)
- Ppip5k2 (diphosphoinositol pentakisphosphate kinase 2)
- Kars1 (lysyl-tRNA synthetase 1)
- Ceacam16 (CEA cell adhesion molecule 16)
- Esrp1 (epithelial splicing regulatory protein 1)
- Tmc1 (transmembrane channel-like gene family 1)
- Gjb2 (gap junction protein, beta 2)
- Otoa (otoancorin)
- Pnpt1 (polyribonucleotide nucleotidyltransferase 1)
- Elmod3 (ELMO/CED-12 domain containing 3)
- Otof (otoferlin)
- Cdc14b (CDC14 cell division cycle 14B)
- Serpinb6b (serine (or cysteine) peptidase inhibitor, clade B, member 6b)
- Nars2 (asparaginyl-tRNA synthetase 2 (mitochondrial)(putative))
- Whrn (whirlin)
- Strc (stereocilin)
- Grxcr2 (glutaredoxin, cysteine rich 2)
- Syne4 (spectrin repeat containing, nuclear envelope family member 4)
- Gjb6 (gap junction protein, beta 6)
- Serpinb6e (serine (or cysteine) peptidase inhibitor, clade B, member 6e)
- Pkhd1l1 (polycystic kidney and hepatic disease 1-like 1)
- Tspear (thrombospondin type laminin G domain and EAR repeats)
